Organism: Homo sapiens
Source: Harmonizome dataset Reactome Pathways 2014
Set type: pathway

Genes (49):
MYL9, MYBPC2, TPM1, MYH6, ACTN2, CALM1, TNNI1, TNNI3, MYL12B, MYBPC3, LMOD1, TNNC2, MYLK, ACTA2, MYH11, ACTG2, MYBPC1, NEB, DES, MYL6B, VIM, TLN1, TPM2, TTN, TNNI2,
MYL6, VCL, ACTN3, TNNC1, MYH3, MYL2, TNNT1, PXN, ITGA1, TNNT2, SORBS1, TNNT3, ITGB5, TCAP, TPM4, TMOD1, DMD, CALD1, MYL3, SORBS3, MYH8, MYL4, TPM3, MYL1

Gene set: Muscle contraction
A process in which force is generated within muscle tissue, resulting in a change in muscle geometry. Force generation involves a chemo-mechanical energy conversion step that is carried out by the actin/myosin complex activity, which generates force through ATP hydrolysis. (Gene Ontology, GO_0006936)
Link: http://www.reactome.org/PathwayBrowser/#/R-HSA-397014
